Organism: Homo sapiens
Source: Probes & Drugs

Targets (7):
- GAA (alpha glucosidase): biochemical pActivity 4.85
- KMT2A (lysine methyltransferase 2A): biochemical pActivity 5.45
- LMNA (lamin A/C): biochemical pActivity 4.45
- MAPT (microtubule associated protein tau): biochemical pActivity 5.95
- MEN1 (menin 1): biochemical pActivity 5.45
- RORC (RAR related orphan receptor C): biochemical pActivity 4.62
- TP53 (tumor protein p53): biochemical pActivity 4.7

Compound: PD230967
